Organism: Macaca mulatta
Source: Gene Ontology annotations
Aspect: biological process
Evidence codes: IEA electronic annotation

Genes annotated directly (2):
- ATP1B1 (ATPase Na+/K+ transporting subunit beta 1): involved in, IEA
- A0A5F8APL3: involved in, IEA

Further genes annotated to more specific terms (64):
CALM3 PRNP AFG3L2 KCNK16 GRM6 DRD1 CALM2 EPO F2RL3 CXCL11 SNCA CD19 GPER1 ANK2 CXCL10 JPH2 SESTD1 F6ZX97 MS4A1 CACNB1 RYR2 DIAPH1 MCUB PML GSTM4
SPG7 YWHAE P2RX7 JPH4 F2R LACRT NPSR1 FKBP1B CACNA2D1 JPH3 AKAP6 P2RX4 UCP2 TRPC3 JPH1 PSEN2 CASQ2 FYN CBARP FKBP1A CLIC2 CALM1 CALML3 UBASH3B KCNN4
TRPC1 PLCG1 CACNG6 THY1 F2 PTK2B SRI APLNR CAPN3 CEMIP PDPK1 CACNG1 CASQ1 CX3CL1

GO term: regulation of calcium ion transmembrane transport
Any process that modulates the frequency, rate or extent of calcium ion transmembrane transport.
Identifier: GO:1903169
Synonyms: regulation of calcium ion membrane transport; regulation of transmembrane calcium transport
Parent terms: is a regulation of calcium ion transport; is a regulation of monoatomic cation transmembrane transport
Regulates: regulates calcium ion transmembrane transport
Child terms with annotated genes: regulation of calcium ion transport into cytosol (5); regulation of release of sequestered calcium ion into cytosol (43); regulation of calcium import into the mitochondrion (5); regulation of calcium ion transmembrane transport via high voltage-gated calcium channel (5); negative regulation of calcium ion transmembrane transport (8); positive regulation of calcium ion transmembrane transport (26); regulation of calcium ion import across plasma membrane (5); regulation of calcium ion export across plasma membrane (2)
